Organism: Mus musculus
Source: Alliance of Genome Resources curated wild-type expression
Aspect: anatomical structure

Genes expressed here (88):
- Lgi4 (leucine-rich repeat LGI family, member 4): (TS28, knock-in reporter) PMID:21068328
- Fgf1 (fibroblast growth factor 1): (TS22, RNA in situ) PMID:16123981
- Npy (neuropeptide Y): (TS26, immunohistochemistry) PMID:12074562
- Nefm (neurofilament, medium polypeptide): (TS26, immunohistochemistry) PMID:18570257
- Frs2 (fibroblast growth factor receptor substrate 2): (TS26, immunohistochemistry) PMID:18177855
- Retreg1 (reticulophagy regulator 1): (TS22, RNA in situ) PMID:19838196
- Shc2 (SHC (Src homology 2 domain containing) transforming protein 2): (TS28, western) PMID:11163269; (TS23, RNA in situ) PMID:11163269
- Casp3 (caspase 3): (TS26, immunohistochemistry) PMID:18570257; (TS26, immunohistochemistry) PMID:27143756; 3 more
- Uchl1 (ubiquitin carboxy-terminal hydrolase L1): (TS24, immunohistochemistry) PMID:12074562; (TS26, immunohistochemistry) PMID:18177855; 4 more
- Nrxn1 (neurexin I): (TS23, RNA in situ) PMID:7722633
- Rxrg (retinoid X receptor gamma): (TS22, RNA in situ) PMID:9682978
- Ffar2 (free fatty acid receptor 2): (TS28, RT-PCR) PMID:21518883
- Hand2 (heart and neural crest derivatives expressed 2): (TS22, knock-in reporter) PMID:38703044
- Plxnc1 (plexin C1): (TS21, RNA in situ) PMID:11683995
- Hrk (harakiri, BCL2 interacting protein (contains only BH3 domain)): (TS26, RNA in situ) PMID:9555074
- Plxnd1 (plexin D1): (TS21, RNA in situ) PMID:11683995
- Rgs4 (regulator of G-protein signaling 4): (TS21, RNA in situ) PMID:14627646
- Pten (phosphatase and tensin homolog): (TS25, RNA in situ) PMID:10381580
- Th (tyrosine hydroxylase): (TS27, western) PMID:30337376; (TS27, western) PMID:11988169; 32 more
- Plxna3 (plexin A3): (TS21, RNA in situ) PMID:11683995
- Tnfsfm13 (tumor necrosis factor (ligand) superfamily, membrane-bound member 13): (TS26, RT-PCR) PMID:30337376; (TS27, RT-PCR) PMID:30337376; 1 more
- Tnfrsf17 (tumor necrosis factor receptor superfamily, member 17): (TS23, RT-PCR) PMID:30337376; (TS27, RT-PCR) PMID:30337376; 2 more
- Trp53inp2 (transformation related protein 53 inducible nuclear protein 2): (TS27, RNA in situ) PMID:30853298; (TS28, RNA in situ) PMID:30853298; 1 more
- Plxna1 (plexin A1): (TS21, RNA in situ) PMID:11683995
- Creb1 (cAMP responsive element binding protein 1): (TS23, western) PMID:11988169; (TS27, western) PMID:11988169; 2 more
- Met (met proto-oncogene, receptor tyrosine kinase): (TS23, RT-PCR) PMID:9620689; (TS21, RT-PCR) PMID:9620689; 3 more
- Txnl1 (thioredoxin-like 1): (TS28, RNA in situ) PMID:16438969
- Gnaz (guanine nucleotide binding protein, alpha z subunit): (TS27, RT-PCR) PMID:9593921; (TS28, RT-PCR) PMID:9593921; 4 more
- Syp (synaptophysin): (TS26, immunohistochemistry) PMID:17443806
- Nrxn2 (neurexin II): (TS23, RNA in situ) PMID:7722633
- Maged1 (MAGE family member D1): (TS28, western) PMID:18772898
- Slc18a1 (solute carrier family 18 (vesicular monoamine), member 1): (TS22, immunohistochemistry) PMID:12351197
- Manf (mesencephalic astrocyte-derived neurotrophic factor): (TS25, immunohistochemistry) PMID:18718866
- Gfra3 (glial cell line derived neurotrophic factor family receptor alpha 3): (TS24, RNA in situ) PMID:10482239; (TS22, RNA in situ) PMID:10482239; 3 more
- Hgf (hepatocyte growth factor): (TS21, RT-PCR) PMID:9620689; (TS23, RT-PCR) PMID:9620689; 3 more
- Gfra1 (glial cell line derived neurotrophic factor family receptor alpha 1): (TS24, RNA in situ) PMID:10482239; (TS22, RNA in situ) PMID:10482239; 2 more
- Lhfpl5 (lipoma HMGIC fusion partner-like 5): (TS27, knock-in reporter) PMID:17876667
- Ncam1 (neural cell adhesion molecule 1): (TS21, RNA in situ) PMID:7910552
- Casr (calcium-sensing receptor): (TS24, RT-PCR) PMID:18223649; (TS27, western) PMID:18223649; 6 more
- Nr2c2 (nuclear receptor subfamily 2, group C, member 2): (TS24, RNA in situ) PMID:9006963
- Phox2a (paired-like homeobox 2a): (TS24, knock-in reporter) PMID:10882479; (TS21, RNA in situ) PMID:7910552; 2 more
- Dcc (DCC netrin 1 receptor): (TS24, RNA in situ) PMID:9441666
- Isl1 (ISL1 transcription factor, LIM/homeodomain): (TS23, knock-in reporter) PMID:23906961
- Plxnb1 (plexin B1): (TS21, RNA in situ) PMID:11683995
- Plxna4 (plexin A4): (TS21, RNA in situ) PMID:11683995
- Rbfox3 (RNA binding protein, fox-1 homolog (C. elegans) 3): (TS28, immunohistochemistry) PMID:21068328
- Chrnb2 (cholinergic receptor nicotinic beta 2 subunit): (TS26, immunohistochemistry) PMID:17443806; (TS23, RT-PCR) PMID:18162309
- Ngfr (nerve growth factor receptor (TNFR superfamily, member 16)): (TS23, RT-PCR) PMID:7559764; (TS26, RT-PCR) PMID:7559764; 11 more
- Fabp7 (fatty acid binding protein 7, brain): (TS28, immunohistochemistry) PMID:21068328; (TS28, immunohistochemistry) PMID:35997251; 4 more
- Reep1 (receptor accessory protein 1): (TS24, RNA in situ) PMID:24051375; (TS26, RNA in situ) PMID:24051375
- Map3k12 (mitogen-activated protein kinase kinase kinase 12): (TS22, immunohistochemistry) PMID:15749080
- Chrnb4 (cholinergic receptor, nicotinic, beta polypeptide 4): (TS26, immunohistochemistry) PMID:17443806
- Esrra (estrogen related receptor, alpha): (TS21, RNA in situ) PMID:9256346
- Tnfsf12 (tumor necrosis factor (ligand) superfamily, member 12): (TS27, RT-PCR) PMID:30337376; (TS26, RT-PCR) PMID:30337376; 1 more
- Dbh (dopamine beta hydroxylase): (TS22, RNA in situ) PMID:10482239; (TS23, RT-PCR) PMID:18162309
- Pirt (phosphoinositide-interacting regulator of transient receptor potential channels): (TS21, RNA in situ) PMID:16139508
- Tubb3 (tubulin, beta 3 class III): (TS24, immunohistochemistry) PMID:18177855; (TS24, immunohistochemistry) PMID:12074562; 10 more
- Tnfsf13 (tumor necrosis factor (ligand) superfamily, member 13): (TS23, RT-PCR) PMID:30337376; (TS26, RT-PCR) PMID:30337376; 2 more
- Plxnb2 (plexin B2): (TS21, RNA in situ) PMID:11683995
- Zfp750 (zinc finger protein 750): (TS23, RNA in situ) PMID:21267068
- Agrn (agrin): (TS26, immunohistochemistry) PMID:17443806
- Prnp (prion protein): (TS24, RNA in situ) PMID:1353438
- Phox2b (paired-like homeobox 2b): (TS21, immunohistochemistry) PMID:14627646; (TS21, immunohistochemistry) PMID:23454479
- Wnt5a (WNT family member 5A): (TS27, RT-PCR) PMID:23454479; (TS24, RNA in situ) PMID:23454479
- Artn (artemin): (TS22, RNA in situ) PMID:10482239
- Adcyap1r1 (adenylate cyclase activating polypeptide 1 receptor 1): (TS23, RT-PCR) PMID:18162309
- Plxna2 (plexin A2): (TS21, RNA in situ) PMID:11683995
- Ret (ret proto-oncogene): (TS28, RNA in situ) PMID:10482239; (TS22, RNA in situ) PMID:10482239; 3 more
- Snca (synuclein, alpha): (TS22, immunohistochemistry) PMID:20079841; (TS21, immunohistochemistry) PMID:20079841; 2 more
- Vim (vimentin): (TS21, immunohistochemistry) PMID:11514563; (TS26, immunohistochemistry) PMID:11514563
- Adam11 (a disintegrin and metallopeptidase domain 11): (TS28, RNA in situ) PMID:12088751
- Nrp2 (neuropilin 2): (TS23, RNA in situ) PMID:9331348
- Tnfrsf11a (tumor necrosis factor receptor superfamily, member 11a, NFKB activator): (TS23, RT-PCR) PMID:23303310; (TS27, RT-PCR) PMID:23303310; 3 more
- Stk11 (serine/threonine kinase 11): (TS25, RNA in situ) PMID:10381580
- Ffar3 (free fatty acid receptor 3): (TS28, RT-PCR) PMID:21518883
- Aimp1 (aminoacyl tRNA synthetase complex-interacting multifunctional protein 1): (TS21, RNA in situ) PMID:10878614
- Nsdhl (NAD(P) dependent steroid dehydrogenase-like): (TS22, immunohistochemistry) PMID:19631568
- Nrp1 (neuropilin 1): (TS22, immunohistochemistry) PMID:10414980
- Plxnb3 (plexin B3): (TS21, RNA in situ) PMID:11683995
- Ntrk3 (neurotrophic tyrosine kinase, receptor, type 3): (TS27, RT-PCR) PMID:9214629; (TS24, RT-PCR) PMID:9214629; 6 more
- Gfra2 (glial cell line derived neurotrophic factor family receptor alpha 2): (TS24, RNA in situ) PMID:10482239; (TS22, RNA in situ) PMID:10482239; 2 more
- Shc3 (src homology 2 domain-containing transforming protein C3): (TS28, knock-in reporter) PMID:11163269
- Gtf2ird1 (general transcription factor II I repeat domain-containing 1): (TS28, knock-in reporter) PMID:17239664
- Ntrk1 (neurotrophic tyrosine kinase, receptor, type 1): (TS27, immunohistochemistry) PMID:23454479; (TS21, RT-PCR) PMID:9214629; 13 more
- Coro1a (coronin, actin binding protein 1A): (TS23, immunohistochemistry) PMID:24270184; (TS26, immunohistochemistry) PMID:24270184; 2 more
- Chrna7 (cholinergic receptor, nicotinic, alpha polypeptide 7): (TS23, RT-PCR) PMID:18162309
- Tmeff1 (transmembrane protein with EGF-like and two follistatin-like domains 1): (TS23, RNA in situ) PMID:11025219
- Gipc1 (GIPC PDZ domain containing family, member 1): (TS22, immunohistochemistry) PMID:10414980

Structure: superior cervical ganglion
Identifier: EMAPA:18441
Parent terms: is a cervical ganglion
